Experiment (factor, cell type, genome): YY1 GM12891 HG19
Species: Homo sapiens
Database: ChEA3, ENCODE ChIP-seq library
Content: genes bound by the factor in one ENCODE ChIP-seq experiment

Putative targets (1196):
AAGAB, AARS2, ABHD13, ABR, ABT1, ACAT1, ACOX3, ACSF3, ACTR3, ADAM22, ADAT2, ADH5, ADHFE1, ADPGK, ADSL, AFMID, AFTPH, AGO3, AHCYL1, AIP, AKIRIN1, ALG10B, ALG12, ALKBH2, ALKBH4,
AMDHD2, AMN1, ANAPC1, ANKRD52, AP3B1, AP3D1, APOOL, AQR, ARFGEF1, ARFGEF2, ARFRP1, ARHGAP30, ARL5A, ARMCX4, ARNT, ARPP19, ASB1, ASB6, ASTE1, ASXL2, ATAD2, ATG10, ATG16L1, ATG4D, ATN1,
ATP5F1C, ATP5F1D, ATP5F1E, ATP5MF, ATP5MF-PTCD1, ATP6AP1, ATP6V0A2, ATP6V0B, ATP6V1G1, ATRIP, ATRN, ATXN1L, ATXN7L2, B4GALT7, B9D2, BAG4, BAX, BAZ1B, BBS1, BBS4, BCAS2, BCAS4, BCDIN3D, BCL2L2, BCL2L2-PABPN1,
BIRC5, BLCAP, BLOC1S5, BLOC1S5-TXNDC5, BLTP2, BOLA1, BOLA3, BPGM, BRD3OS, BRK1, BRMS1, BSDC1, BTBD2, BTF3, BTG1, BUB3, BUD13, CAB39, CAB39L, CACYBP, CALM1, CALR, CALR3, CAPNS1, CAPZA2,
CARD8, CARS1, CARS2, CASC2, CATSPERG, CCDC117, CCDC13, CCDC167, CCDC191, CCDC25, CCDC28A, CCDC40, CCDC69, CCDC71, CCDC77, CCDC86, CCDC88A, CCM2, CCNL2, CCNT2, CCT6A, CCT6A2P, CCT6A3P, CCT6B, CCT8,
CD320, CD68, CDC26, CDC42SE2, CDK10, CDK5RAP1, CDK5RAP2, CDK5RAP3, CDK7, CDKL3, CEBPZ, CELSR3, CENPH, CENPO, CENPU, CENPV, CEP126, CEP72, CERS5, CES2, CFAP65, CGRRF1, CHAMP1, CHCHD1, CHCHD5,
CHCHD7, CHD2, CHD4, CHD8, CHMP6, CHN1, CHSY1, CIAO1, CIAO2B, CIAO3, CIP2A, CITED2, CLDN1, CLN3, CNNM4, CNOT3, CNTLN, COA3, COMMD1, COMMD2, COMMD9, COMT, COMTD1, COPE, COPS4,
COPS7B, COQ5, CORO1C, COX11, COX16, COX20, COX6A1, CPEB3, CPSF4, CREBL2, CRK, CRLF3, CRLS1, CRTC3, CSNK2A1, CSPP1, CSTF2, CTNNB1, CTNS, CTR9, CUL3, CUL4A, CUTA, CWC22, CWF19L2,
CYB5R4, DCAF10, DCAF15, DCK, DCLRE1B, DCP1A, DCP1B, DCTN3, DCTN6, DDA1, DDI2, DDX17, DDX3X, DDX46, DDX47, DDX51, DDX54, DEDD, DEF6, DEGS1, DENND10, DENND10P1, DENND4A, DENND6B, DEPDC1B,
DERL2, DET1, DGAT1, DGKD, DHRSX, DHX35, DHX8, DIAPH1, DICER1, DIP2B, DLG5, DLST, DMAP1, DNAJC10, DNAJC17, DNAJC27, DNAJC27-AS1, DOLK, DOLPP1, DOP1A, DPAGT1, DPH7, DPM1, DPP8, DPP9,
DSTYK, DTWD1, DUS1L, DUT, DXO, DYNC1LI2, E2F3, E2F4, E2F6, E4F1, EBP, ECHS1, EDF1, EEF1AKMT2, EEFSEC, EFCAB14, EGR4, EHD3, EI24, EIF2AK4, EIF2B3, EIF2S3, EIF4A1, EIF4G3, EIF4H,
EIF5A, EIPR1, ELL, EMC1, EMC2, EME2, ENDOV, ENTPD5, ENTR1, ENTREP3, EP400, EPHX2, EPS15L1, ERCC8, ERI2, ERLIN2, ERP29, ESAM, ETHE1, EXD2, EXD3, EXOC2, EXOC4, EXOC7, EXOSC1,
EXOSC2, EXOSC4, EXOSC7, FAHD1, FAHD2A, FAM120AOS, FAM161B, FAM162A, FAM234B, FAM32A, FAM86FP, FAM86HP, FANCG, FARP2, FASN, FASTKD1, FASTKD4, FBF1, FBXL3, FBXL5, FBXL6, FBXO21, FBXO22, FBXO34, FBXO38,
FBXW9, FGF14-IT1, FHIP2B, FITM2, FNDC3B, FOXRED2, FRA10AC1, FSCN1, FTO, FUBP3, FYCO1, FZR1, GADD45A, GAS5, GATB, GATC, GCN1, GFER, GFM1, GFPT1, GFUS, GGPS1, GIT2, GK5, GLOD4,
GLT8D1, GLTP, GLYCTK, GMPPB, GMPR2, GNAI3, GNAL, GNG10, GNPAT, GNPTAB, GNPTG, GON4L, GPALPP1, GPAM, GPATCH4, GPCPD1, GPD1L, GPHRA, GPKOW, GPS1, GSTCD, GSTZ1, GTF2H1, GTF3C1, GTF3C3,
GTSE1, GYS1, H1-0, H3-3A, H4C1, H4C13, H4C3, H4C5, HACL2, HADHA, HAT1, HAUS5, HDAC1, HECTD3, HIF1AN, HIGD2B, HMGXB3, HNRNPAB, HNRNPC, HNRNPR, HSD17B10, HSF1, HSP90AA1, HTT, IAH1,
IARS1, ICMT, IDH3B, IDH3G, IFT122, IGHMBP2, IKZF5, IL12A, IL12RB1, ING4, INKA2, INTS12, INTS8, INTS9, INTU, IP6K1, IPO4, IPO8, IQCC, IST1, ITFG1, ITPR1, IWS1, JMJD6, JPT2,
JRK, JUNB, JUND, KANSL3, KAT2A, KAT2B, KAT6B, KAT8, KBTBD4, KBTBD8, KCTD18, KCTD19, KCTD5, KDELR1, KDM1A, KDM8, KIAA0232, KIAA0753, KIAA1328, KIF15, KIF22, KIF9, KIN, KLC1, KLHL12,
KLHL18, KLHL26, KLHL36, KLHL8, KPNA5, KPNB1, KRAS, KRCC1, KRR1, L3MBTL2, LACTB, LACTB2, LAMP1, LARS2, LCK, LEO1, LETMD1, LIMK2, LIN52, LIN7B, LIN7C, LINC00526, LMLN, LRGUK, LRP5,
LRRC27, LRRC36, LRRC41, LRRC47, LRRC59, LRRC8C, LRRFIP2, LSG1, LSM11, LSM3, LSP1, LTN1, LUC7L3, LYN, LYSMD1, LZTFL1, MAEA, MAGOHB, MANEAL, MAP1LC3B, MAP1S, MAP2K7, MAP3K5, MAPK3, MARCHF6,
MARCHF7, MARCHF8, MBTPS2, MCAT, MCM10, MCM2, MCM4, MCMBP, MCU, MDM2, MDM4, MED1, MED12L, MED15, MED23, MED25, MED31, MED9, METTL18, METTL22, METTL2A, METTL2B, MICAL3, MIER2, MIF4GD,
MIGA1, MIMS1, MINDY4, MIOS, MIR1181, MIR1538, MIR155HG, MIR2110, MIR2861, MIR3917, MIR4513, MIR564, MIR718, MIX23, MKNK2, MKRN2, MMACHC, MNAT1, MND1, MOB1B, MORN1, MPI, MPV17L2, MRFAP1, MRM3,
MRPL10, MRPL15, MRPL2, MRPL21, MRPL22, MRPL36, MRPL37, MRPL39, MRPL42, MRPL44, MRPL47, MRPL50, MRPL52, MRPL54, MRPL58, MRPS10, MRPS12, MRPS14, MRPS2, MRPS24, MRPS27, MRPS28, MRPS31, MRTO4, MTA1,
MTCH1, MTERF4, MTF1, MTG1, MTIF2, MTMR1, MTMR8, MYBBP1A, MYO18A, N4BP3, NAA35, NACC1, NADK2, NAPB, NAPRT, NARS1, NAT10, NCKAP1L, NCOA2, NDUFA10, NDUFA2, NDUFA3, NDUFA9, NDUFAB1, NDUFB1,
NDUFB10, NDUFS6, NDUFS8, NDUFV3, NEAT1, NECAP1, NECAP2, NEIL2, NELFB, NELFCD, NEMP1, NET1, NEURL4, NF1, NFKBIA, NHLRC1, NIBAN3, NID1, NIP7, NKTR, NLE1, NME1, NME1-NME2, NMT1, NMUR1,
NOB1, NOCT, NOM1, NOP58, NPLOC4, NR6A1, NRF1, NTHL1, NUDT21, NUDT3, NUFIP1, NUFIP2, NUP107, NUP188, NUP88, NXF1, OAZ1, OGT, OIP5-AS1, OMA1, OPA1, ORC3, ORC6, ORMDL3, OSBPL11,
OTUD3, OTUD6B, P2RY11, PABPC4, PACC1, PAK2, PARK7, PARP1, PCCA, PCDHGB7, PCIF1, PDCD5, PDCD6IP, PDE4A, PDPK1, PDS5B, PDSS2, PEBP1, PET117, PEX14, PEX26, PFAS, PGAM5, PGBD2, PGS1,
PHF21A, PHIP, PIAS3, PICK1, PIGC, PIGG, PIGT, PIN1, PIP4K2C, PIP5K1C, PKD2L2, PKN2, PLPBP, PLS1, PLXNB2, PMM1, PMPCA, PNKD, PNPLA6, POFUT2, POLDIP2, POLE, POLL, POLR1C, POLR2C,
POLR2E, POLR2H, POLR3E, POMT1, POMT2, POP4, POR, PPA1, PPIE, PPIH, PPP1CC, PPP1R15A, PPP1R37, PPP1R7, PPP4R3B, PPWD1, PRDM10-DT, PREB, PRELID3A, PRIM1, PRKCSH, PRKDC, PRMT5, PRMT7, PRORSD1P,
PRPF38A, PRPF40A, PRXL2A, PSMA2, PSMC1, PSMC5, PSMD11, PSMD3, PSMD4, PSMD5, PSMD6, PSME3, PTAR1, PTBP1, PTCD1, PTDSS2, PTPN1, PURA, PWP1, PXK, PXMP4, PXYLP1, PYCR2, PYGO2, QRSL1,
QTRT1, R3HCC1, RAB1B, RAB24, RAB28, RAB3GAP2, RABAC1, RABGGTA, RABL3, RACGAP1, RAD1, RAD21-AS1, RAD52, RAD54L, RAD9A, RAD9B, RANBP10, RANBP6, RARS1, RARS2, RBBP9, RBM15B, RBM17, RBM28, RBM48,
RBM8A, RCE1, RCHY1, RCN2, REC8, REEP2, REEP5, REXO1, RFC2, RFK, RFT1, RFXANK, RGS5, RGS9, RHOF, RHOT2, RIC3, RING1, RMDN3, RNF114, RNF115, RNF123, RNF216, RNF216P1, RNF25,
RNF26, RNF34, RNF6, RNPEP, RP9, RPL10A, RPL11, RPL14, RPL21, RPL21P28, RPL22, RPL23A, RPL24, RPL27, RPL30, RPL35A, RPL36AL, RPL37, RPL41, RPL7A, RPL8, RPLP0, RPP14, RPP30, RPPH1,
RPRD1A, RPS14, RPS27, RPS6, RPS6KA2, RPS7, RPSA, RRP15, RRP7BP, RSAD1, RSPRY1, RSRC1, RSRC2, RUFY2, RUVBL2, RWDD1, SAAL1, SACM1L, SAE1, SAFB, SAMD15, SAP30BP, SARNP, SASS6, SBF2,
SBNO2, SCAI, SCFD1, SCFD2, SCN8A, SDHAP3, SEC23A, SEC23IP, SEC31A, SEC62, SECISBP2, SECISBP2L, SEPTIN11, SERP1, SETD6, SF3A3, SF3B2, SF3B3, SF3B5, SFSWAP, SGPL1, SGSM2, SGSM3, SH2B3, SH3GL1,
SIN3B, SIPA1L3, SIRT2, SIRT6, SKP2, SLAIN2, SLC14A2, SLC15A4, SLC16A1, SLC17A5, SLC20A1, SLC25A16, SLC25A44, SLC25A5, SLC35A1, SLC35A2, SLC35A3, SLC36A1, SLC37A3, SLC38A7, SLC5A6, SLC60A2, SLC7A5P2, SLC7A6OS, SLTM,
SMARCC1, SMC4, SMC5, SMCHD1, SMG5, SMG6, SMS, SNAP25, SNAPC3, SNAPC5, SNAPIN, SNHG1, SNHG11, SNHG12, SNHG15, SNHG7, SNRPA1, SNRPB2, SNRPD1, SNRPE, SNX13, SNX14, SNX19, SNX27, SNX5,
SOS1, SPAG16, SPAG7, SPATA20, SPC25, SPCS2, SPECC1, SPG7, SPHK2, SPNS1, SPRED2, SPTLC1, SPTSSA, SREBF2, SRP68, SRRM3, SRSF9, SSBP1, SSNA1, SSR3, ST3GAL3, ST6GALNAC6, STAT1, STK36, STK4,
STMN1, STRIP1, STX16, STX16-NPEPL1, STX18, STXBP3, STYK1, SUPT4H1, SUPT5H, SURF1, SURF6, SUV39H1, SUV39H2, SYCE3, SYF2, TAB3, TACO1, TAF11, TAF15, TAF4B, TAF8, TAOK3, TAPT1, TBCC, TBCD,
TBK1, TBL3, TCEA1, TCERG1, TCHP, TCTN1, TCTN2, TDP2, TDRD7, TEFM, TERF1, TEX9, TFB1M, TFIP11, THAP1, THAP6, THAP7, THOC1, THOC2, THUMPD1, THYN1, TIA1, TIFA, TIMM17A, TMBIM1,
TMBIM6, TMEM126A, TMEM128, TMEM131, TMEM134, TMEM167B, TMEM170A, TMEM183A, TMEM183BP, TMEM203, TMEM208, TMEM35B, TMEM39B, TMEM41A, TMEM42, TMEM94, TMEM9B, TMX4, TNFAIP1, TNPO1, TOB2, TOLLIP, TOMM22, TOMM40L, TOP3B,
TOR1A, TOX4, TP53, TPH2, TPK1, TPP2, TPRKB, TRAF3IP2-AS1, TRAK2, TRAPPC3, TRAPPC6A, TRIAP1, TRIM33, TRIP11, TRIP4, TRMT61B, TRNAU1AP, TSFM, TSG101, TSR1, TSR2, TTC21B, TTC32, TTC33, TTC4,
TTLL1, TUBA1B, TUBB4B, TUT1, TUT4, TVP23B, TWF1, TXNDC17, TXNRD1, TYW1, U2AF1L4, U2SURP, UBA52, UBAP1, UBAP2, UBB, UBE2D4, UBE2G1, UBE2W, UBE2Z, UBE3C, UBE4B, UBFD1, UBL7, UBXN1,
UCHL3, UCHL5, UFL1, UFSP2, UGGT1, UHRF2, ULK3, UNC50, UQCR10, UQCRFS1, UROD, USP11, USP13, USP21, USP24, USP25, VAMP2, VBP1, VDAC3, VEZT, VMA12, VPS11, VPS13C, VPS13D, VPS4A,
VPS50, VPS72, VPS8, VTA1, VWA8, WAPL, WASHC2A, WASHC2EP, WASHC4, WASL, WBP11, WDR20, WDR37, WIZ, WSB1, XAB2, XBP1, XPC, XPO4, XPO7, XRN2, XRRA1, XTBD1, YIPF3, YJU2B,
YTHDC2, YTHDF1, YTHDF3, ZBBX, ZBED1, ZBTB26, ZC3H10, ZCCHC4, ZCCHC9, ZDHHC12, ZDHHC4, ZFAND1, ZFAND5, ZFAT, ZFP37, ZFP62, ZKSCAN7, ZMAT2, ZNF121, ZNF132, ZNF14, ZNF143, ZNF148, ZNF169, ZNF180,
ZNF197, ZNF212, ZNF226, ZNF227, ZNF230, ZNF26, ZNF268, ZNF271P, ZNF276, ZNF285, ZNF30, ZNF317, ZNF324B, ZNF326, ZNF331, ZNF337, ZNF346, ZNF35, ZNF350, ZNF484, ZNF507, ZNF513, ZNF551, ZNF554, ZNF559-ZNF177,
ZNF562, ZNF566, ZNF568, ZNF569, ZNF582, ZNF605, ZNF621, ZNF655, ZNF746, ZNF76, ZNF764, ZNF784, ZNF786, ZNF8, ZNF821, ZNF829, ZPBP, ZPR1, ZSCAN30, ZSWIM6, ZWINT
